Organism: Homo sapiens
Source: Harmonizome dataset GO Molecular Function Annotations 2025
Set type: molecular function
Association: gene-molecular function associations from curated gene annotations
Measurement: association by literature curation

Genes (18):
PIK3CB, TTBK1, DYRK1A, RIPK4, PRKD2, PRKCD, PLK1, PINK1, PRKD1, CSNK1D, SIK2, PIK3CG, TBK1, AKT1, PRKCA, GSK3B, PRKG2, PKN2

Set: protein serine kinase activity
Link: http://amigo.geneontology.org/amigo/term/GO:0106310
